PD002888
Homo sapiens, Probes & Drugs

Targets (4):
- FTL (ferritin light chain): biochemical pActivity 5.15
- MAPT (microtubule associated protein tau): biochemical pActivity 4.6
- NPSR1 (neuropeptide S receptor 1): biochemical pActivity 5.0
- POLB (DNA polymerase beta): biochemical pActivity 4.05
